# ZNF688 (zinc finger protein 688)

Organism: Homo sapiens
Source: ChEA3, GTEx co-expression library
Content: the 300 genes whose expression follows the factor's most closely across GTEx samples

Co-expressed genes (300):
DNAJC4, SHARPIN, NOSIP, FUZ, FAM229A, AURKAIP1, GPS2, ELOF1, PIAS4, STK11, SSNA1, NDUFV2-AS1, UBE2J2, SAC3D1, ZNF213, FBXW5, ZFTRAF1, VRK3, TSSK3, CLDND2, TBC1D10B, TRAPPC5, SLC39A3, FAM238A, SURF2,
ZNHIT2, MAP2K2, FAM209B, CATSPER1, ZNF646, ALKBH7, SIRPD, ARRDC5, C16orf86, ARMC12, FAM209A, EGLN2, YBEY, PHKG2, DGCR6L, ZNF628, GPANK1, SOFU1, EHD1, SLC26A8, RSPH9, NAA80, JARID2-AS1, TEX22, CMTM1,
ESS2, SUGP1, ZNF839, C2orf42, CFAP92, SPATC1, PSENEN, ATP6V1E2, PAOX, PRKAR2A-AS1, CSNK1G2, SLC22A14, GARIN1A, MYG1, ELP5, C1orf56, RPP38, SPACDR, SPATA24, SGF29, DYRK4, HDGFL2, PCP2, C12orf42, CATSPER3,
HSPA1L, TMEM191C, ANKMY1, PRR22, PCYT2, TSSC4, ABHD16B, NELFE, DRICH1, MED26, IRAG1-AS1, OPLAH, ACTL10, ZNF487, CMTM2, SPATA33, MRGBP, ROPN1L, HIRIP3, GPR137, ATG4D, TTC16, TSPAN16, NUPR2, UBBP4,
ABHD1, SPACA3, IQCN, LINC01191, EXOSC4, GARIN5A, C16orf90, PROCA1, MISFA, PPP1R35, SAYSD1, H1-7, CPA5, BRAP, ATRIP, GTF2A2, ACTRT2, SWT1, GK3, TAF10, IRGC, ISG20L2, ZNF683, WDR53, PSMF1,
PCSK4, RFPL3S, CCDC182, FNDC11, FBXO24, CIMAP1D, TEX46, TEX38, FAM221B, ATP1A4, ETV2, OAZ3, UBL4B, TSKS, SLC22A16, DNAJB8, IQCF3, SAXO4, STPG3, FIMP1, LEF1-AS1, TMEM89, ACTL7B, WDR24, LYZL4,
PTDSS2, RNF151, TBC1D28, CSNK1G2-AS1, SAXO5, DCUN1D1, INCA1, ZNRF4, TMEM270, FBRS, GOLGA2P9, TMEM239, SLFNL1, TOR2A, IZUMO2, LINC01095, SPATA42, SRRM5, MAP3K14-AS1, C16orf95, WDTC1, FAM217A, LRRC74A, NDUFAF3, BPIFA3,
CCDC70, CSMD2-AS1, FBXO25, TTLL13, CFAP97D1, PRC1-AS1, ACTL9, ACRBP, LYZL2, RPGRIP1, CCDC157, CFAP184, CDIPTOSP, SPACA4, TMEM210, DPEP2NB, CABLES2, CEP295NL, CCDC116, TEX51, MAP1S, SPMAP2, CCDC197, TULP2, DDI1,
VCF1, LRWD1, CIMIP4, SPPL2C, IQCF1, ATG9A, SPATA19, BANF2, FANCD2OS, C5orf52, CHCT1, TBATA, C20orf141, SPEM1, CBY2, LEMD1, FREY1, SCP2D1, SUN5, C10orf62, GARIN5B, PHACTR2-AS1, TMEM191A, LRTOMT, GGN,
PEX11G, TMCO2, ADCY10, LINC00927, CATSPER4, IQCF2, APH1B, RSPH14, TEX53, CCDC63, C16orf82, BAG6, STKLD1, CATSPERG, OR2H1, BRWD1-AS2, LINC00851, LINC00642, ZMYND15, SPATA12, NOS2P3, CCDC61, FTMT, LYZL1, TSGA13,
C16orf96, KLHL10, TZMP1, NUTM1, ACTL7A, IZUMO4, GTSF1, PGP, GRK4, GPX4, TXNDC2, SPEM2, CATSPERZ, SWI5, SMCP, CCDC196, SPATA31D3, RFX1, CIMIP2A, CCDC185, CCDC27, GARIN1B, SMKR1, LINC01890, COX8C,
GTSF1L, CRAT, NPIPB6, CLPB, TSACC, UBE2U, SPACA7, DSCR9, TBC1D21, AURKC, ERICH2, MARCHF10, SPACA1, MEPCE, YBX2, WBP2NL, RNF148, RNF133, SPATA46, UBQLNL, GGA1, GABRG3-AS1, LINC02901, LINC02583, SYCE3
